# cAMP-mediated signaling (GO:0019933)

Organism: Drosophila melanogaster
Source: FlyEnrichr library GO Biological Process 2018
Set type: genes annotated to a Gene Ontology biological process

Genes (25):
- Ac3 (Adenylate cyclase 3)
- Ac78C (Adenylyl cyclase 78C)
- AdoR (Adenosine receptor)
- amn (amnesiac)
- CG16721 (uncharacterized protein)
- CG43373 (uncharacterized protein)
- CG7497 (uncharacterized protein)
- Dh31 (Diuretic hormone 31)
- dnc (dunce)
- DopEcR (Dopamine/Ecdysteroid receptor)
- hang (hangover)
- Ilp8 (Insulin-like peptide 8)
- Lgr1 (Leucine-rich repeat-containing G protein-coupled receptor 1)
- Lgr3 (Leucine-rich repeat-containing G protein-coupled receptor 3)
- Lgr4 (Leucine-rich repeat-containing G protein-coupled receptor 4)
- Nf1 (Neurofibromin 1)
- Octbeta1R (Octopamine beta1 receptor)
- Octbeta2R (Octopamine beta2 receptor)
- Octbeta3R (Octopamine beta3 receptor)
- Pdf (Pigment-dispersing factor)
- Pdfr (Pigment-dispersing factor receptor)
- Pka-C1 (Protein kinase, cAMP-dependent, catalytic subunit 1)
- Pka-R1 (Protein kinase, cAMP-dependent, regulatory subunit type 1)
- rk (rickets)
- rut (rutabaga)
